# HUG1N

Organism: Homo sapiens
Source: Harmonizome dataset Achilles Cell Line Gene Essentiality Profiles
Set type: cell line
Association: gene-cell line associations by sensitivity of cell line to gene knockdown
Measurement: relative cell proliferation

A immortal human stomach-derived cell line cell that has the characteristics: Stomach cancer, but producing Nagao-type alkaline phosphatase. See HuG1-PI. (Cell Line Ontology, CLO_0050788)

Increased fitness (265):
F3, NF1, AKR1C3, NKIRAS2, STAT6, PGM5, ZNF835, HCAR1, LIMK2, CYB5R3, CHD6, CD79A, CABP5, ZNF322P1, IFNA14, KIR3DL2, ABCB5, MRM3, PTER, SLC25A12, THRB, TBX21, YWHAE, NLRP12, NONO,
CSNK1E, NEB, CAMK1D, RAPGEF1, GRB10, ZNF569, GNGT2, ZNF322, SIN3A, PCDHA4, DDX21, GPR65, LOC93432, GRIA4, LRP4, ISCU, EEF1A1, KLK12, KISS1R, PRB4, MBOAT7, FGF21, AKR1E2, CLCA2, DLG4,
ECHS1, KIR2DS2, PTGES3, SNRPD1, PRSS33, BMP2K, IDH3G, CD81, MED20, MLEC, EIF2AK1, SYCP2L, SLC4A2, ATF4, KIR2DL2, PGP, CARD14, HASPIN, WNT9B, CD163, MGAT1, BAZ1A, ZNF485, TNP1, PCDHA6,
CBLB, GTF3C3, TBC1D9B, DHX37, ZNF333, HCAR2, PRICKLE4, NTAN1, DLK2, ZNF407, KDM3A, RNF212, INTS12, OGFOD1, GNA11, RCN1, PARP1, LYRM2, RLF, EZH2, RAB31, HRG, BMP7, KRT7, SPTAN1,
TRPM1, RNASE4, BAAT, VAPA, CLDN18, ARIH1, GLS2, CHRNA3, ARSA, KRT8, DHX8, CDO1, ZCCHC3, DCP1A, TCEA1, PHLPP2, DNMT1, RHCE, TGFB2, COL4A2, PTRH2, PLXNB2, PRKCE, PDE6G, PDIK1L,
SLC41A1, CLASRP, PRKDC, NELL2, MOB3A, ABCB1, DPRX, CDX4, EBAG9, PCDH15, SHOX2, PLAGL2, PPP1R9A, IL1RN, ENO1, MELK, GZMH, SPI1, MED16, STX6, EDA, SLC39A1, SNX15, HOXD11, STYX,
MTCH2, ATP2C2, ETV7, AXL, TNFRSF19, TRIM25, H3C8, AFF4, PLCZ1, ANXA8L1, SIRT3, FN3K, ZHX2, SLC4A5, ESCO1, KIR2DS5, ZNF628, NEK1, INPP5A, SEM1, UBE2H, TACC3, GPR83, PABPC1, TMOD4,
ATOH7, PPIH, LIPE, SRY, ZNF546, SOX18, SCN1B, CES1, IRF8, RNF24, CTTN, CEBPZ, ADGRL2, ADPGK, ECH1, LALBA, DGKA, USP17L4, UBA52, MED17, RNF7, NRAS, UBA3, SNRPC, ZNF468,
TAMALIN, TCOF1, SULT1C2, FLG2, DPF2, SPRED2, DICER1, APOO, ZNF571, BRSK1, NOS2, TIMP3, FOXL1, POLR1F, H3C10, TRIB3, NECTIN3, TSC1, ATP5MC3, SLC10A4, RAB35, MFN1, TLE1, MDM4, CHERP,
EBP, ARNT, SLC16A9, ZNF689, SNAPC4, OR10R2, AGPAT3, MUSK, RAC1, NFKBIA, RPS18, SP5, ITGAM, SULT1A1, OSR1, RAD17, SSX1, BMP5, VAMP7, CXCR6, NPM1, CSTB, PACSIN1, DSG4, OR7G2,
ZNF420, GH1, ZBTB17, ATP2B1, FOSB, FUBP3, FOXD2, ATP2C1, NUP205, INKA2, POLR2H, ZNF611, RNMT, ZNF417, BBS4

Decreased fitness (248):
ZNF334, ATP6V0E2, CAB39, MFSD11, RAB10, JUP, CALU, DCN, COBL, SSTR1, LEFTY2, FURIN, TAS2R31, C1orf87, PFAS, DUSP18, MAN2A2, SOD3, GALE, CD7, CTR9, ABO, IFNAR1, ZNF77, AWAT2,
STAMBPL1, GPR75, CD200R1, BBOX1, PCDHB5, OR2T4, QRFPR, MBD6, GNAL, BCAP29, GPR35, TFG, SLC6A8, CD320, LPAR4, SIM2, OPN1LW, ART5, LOC390877, REG1B, S100A10, BIRC6, STRN3, LILRA4, DCT,
SGPP2, S1PR2, SMAD4, SHLD2, PEX11B, PEBP4, IGF2, KCNV1, HTT, AZIN1, NPC2, REPIN1, MMP8, NME7, SLC35B1, PRDX3, APC, DDX46, CKLF-CMTM1, ST6GALNAC2, GGH, HTRA4, RDH8, GATA6, BAG6,
DNAJC16, CCNG1, FBXL2, COTL1, ITGA9, ZFAND3, JMJD6, CUL9, SLC19A2, MLH1, P3H1, AKR1B1, IGF1R, HSD17B11, ZNF696, SCN2A, NR1H4, PNP, VPS26A, GFPT2, AOC2, ACTR3B, INS-IGF2, ZNF208, MEX3C,
MTHFR, TBX3, PPP4C, ARPC2, DLD, RABIF, DHPS, H1-2, HOXB8, ARSB, NSRP1, GATM, CDH20, MED1, TNFSF13B, SEC23A, DCHS1, CACNG4, MEX3D, PADI3, UBL7, HES4, ERG, KLHL4, SRP19,
LHB, ZNF780B, EIF2B4, SAR1B, E4F1, GJB1, CDCA8, GBA2, PNPLA8, SORCS2, AHCYL1, LEFTY1, GRIN2B, ANOS1, TEAD2, HNF1A, MSH2, ACR, THOC7, PTAFR, HNRNPAB, RBM15, PHAX, IMMP2L, ADRA2A,
AP1G1, GFPT1, WIF1, HOXA4, MEST, UBE2J2, NUAK1, UTRN, TAS2R60, DDAH1, SCGB1A1, RIT1, ARAP3, GABRQ, TFRC, VPS11, SLC6A10P, SYNPR, TMLHE, TRIML1, IL18R1, ZBTB26, TRAPPC8, ZNF619, P2RX7,
AGFG1, ZKSCAN4, NOG, TAS2R38, SLC7A10, ABCA7, SLC30A1, RIC8B, AOX1, CTNNB1, CLTA, TGM5, CTSC, SENP3, OR2G2, OR10S1, APOBEC3H, PHF1, NLGN4X, AJAP1, ACSM1, SLC12A3, CASP6, NOX4, GNAQ,
TEX30, FGF8, ERBIN, THBS1, MXI1, ZIC5, RAB36, POLD4, SPPL2A, IGSF8, SKI, MYNN, COX6A1, ZNF781, NKX2-5, FUT6, CIB4, PRKG2, CHRD, URI1, CD84, PPP1R14C, PNLIPRP1, FBXO21, ORM2,
SLC25A3, ECE1, ZNF721, RGS9, MRRF, PPP3CA, SKA2, GSDME, COX4I1, CST4, MAP3K11, ARHGEF19, ZNF692, SLC36A1, KNDC1, PSAT1, ROCK2, TP53RK, POLA1, MMD2, CYB5A, RWDD2A, ZNF32
